Relations of Homo sapiens ACAP1 in curated interaction databases, through Pathway Commons

ACAP1 interacts with ABL1 (IntAct) [PMID 17474147]; AKT1 (BioGRID) [PMID 16256741]; ARF6 (BioGRID) [PMID 16527809]; BOP1 (BioGRID) [PMID 25825154]; FCHSD2 (IntAct/BioGRID) [PMID 32296183]; GRB2 (IntAct/BioGRID) [PMID 17474147, 25814554]; HDAC6 (BioGRID) [PMID 35676659]; HSPA5 (BioGRID) [PMID 36042349]; IFFO1 (IntAct/BioGRID/HPRD) [PMID 16189514]; ITGB1 (BioGRID) [PMID 16256741]; KAT5 (IntAct) [PMID 32814053]; LMO3 (IntAct) [PMID 32814053]; MEPCE (BioGRID) [PMID 29845934]; NCK1 (IntAct) [PMID 17474147]; NEBL (IntAct/BioGRID) [PMID 32296183]; PRKCA (IntAct) [PMID 32814053]; RAB11FIP3 (BioGRID) [PMID 18685082]; RABGAP1L (IntAct/BioGRID) [PMID 25814554]; SETDB1 (IntAct) [PMID 32814053]; SH3RF1 (BioGRID) [PMID 32296183]; SRC (IntAct) [PMID 17474147]; TFRC (BIND/HPRD) [PMID 15525538]; UQCRB (IntAct/BioGRID) [PMID 32296183]; UQCRC2 (IntAct) [PMID 32814053]; VAMP3 (BIND/HPRD) [PMID 15525538].
ACAP1 interacts with YWHAG (IntAct) [PMID 32814053].
ACAP1 is in a complex with CLTC (CORUM) [PMID 17664335]; SLC2A4 (CORUM) [PMID 17664335].